16857994-TableS1
Homo sapiens, Harmonizome dataset GeneSigDB Published Gene Signatures

Study: PMID:16857994
Link: http://genesigdb.org/genesigdb/signaturedetail.jsp?signatureId=16857994-TableS1
Set type: PubMedID
Association: gene-PubMedID associations by PubMedID of publication reporting gene signature
Measurement: association by data aggregation

Genes (91):
- ABL1 (ABL proto-oncogene 1, non-receptor tyrosine kinase)
- ACTN1 (actinin alpha 1)
- AGRN (agrin)
- ANKFY1 (ankyrin repeat and FYVE domain containing 1)
- ANXA8 (annexin A8)
- ARFGEF1 (ARF guanine nucleotide exchange factor 1)
- AZU1 (azurocidin 1)
- BLNK (B cell linker)
- CALR (calreticulin)
- CCL3L1 (C-C motif chemokine ligand 3 like 1)
- CCNA1 (cyclin A1)
- CD19 (CD19 molecule)
- CD2 (CD2 molecule)
- CD247 (CD247 molecule)
- CD34 (CD34 molecule)
- CD3E (CD3 epsilon subunit of T-cell receptor complex)
- CD3G (CD3 gamma subunit of T-cell receptor complex)
- CD4 (CD4 molecule)
- CD5 (CD5 molecule)
- CD7 (CD7 molecule)
- CD79A (CD79a molecule)
- CD8A (CD8 subunit alpha)
- CD8B (CD8 subunit beta)
- CHST15 (carbohydrate sulfotransferase 15)
- CPA3 (carboxypeptidase A3)
- CRELD2 (CRELD disulfide isomerase 2)
- CST7 (cystatin F)
- CTSG (cathepsin G)
- CTSW (cathepsin W)
- DENND10 (DENN domain containing 10)
- ELANE (elastase, neutrophil expressed)
- ETS1 (ETS proto-oncogene 1, transcription factor)
- FGF13 (fibroblast growth factor 13)
- FLT3 (fms related receptor tyrosine kinase 3)
- FNDC3B (fibronectin type III domain containing 3B)
- GABRE (gamma-aminobutyric acid type A receptor subunit epsilon)
- GATA3 (GATA binding protein 3)
- GUSB (glucuronidase beta)
- HES1 (hes family bHLH transcription factor 1)
- HGF (hepatocyte growth factor)
- HOXB2 (homeobox B2)
- HSP90B1 (heat shock protein 90 beta family member 1)
- HYOU1 (hypoxia up-regulated 1)
- ID3 (inhibitor of DNA binding 3)
- IGFBP2 (insulin like growth factor binding protein 2)
- IKZF1 (IKAROS family zinc finger 1)
- IL7R (interleukin 7 receptor)
- KIT (KIT proto-oncogene, receptor tyrosine kinase)
- LEF1 (lymphoid enhancer binding factor 1)
- LPO (lactoperoxidase)
- LYZ (lysozyme)
- MANF (mesencephalic astrocyte derived neurotrophic factor)
- MEG3 (maternally expressed 3)
- MLLT3 (MLLT3 super elongation complex subunit)
- MME (membrane metalloendopeptidase)
- MPO (myeloperoxidase)
- MS4A3 (membrane spanning 4-domains A3)
- MST1 (macrophage stimulating 1)
- MXRA7 (matrix remodeling associated 7)
- MYB (MYB proto-oncogene, transcription factor)
- NCAM1 (neural cell adhesion molecule 1)
- NDST2 (N-deacetylase and N-sulfotransferase 2)
- NKG7 (natural killer cell granule protein 7)
- NOTCH1 (notch receptor 1)
- NUCB2 (nucleobindin 2)
- P4HB (prolyl 4-hydroxylase subunit beta)
- PAX5 (paired box 5)
- PCBP3 (poly(rC) binding protein 3)
- PDIA3 (protein disulfide isomerase family A member 3)
- PPIB (peptidylprolyl isomerase B)
- PRODH (proline dehydrogenase 1)
- PRR14 (proline rich 14)
- PRTN3 (proteinase 3)
- PTCRA (pre T cell antigen receptor alpha)
- PTPRC (protein tyrosine phosphatase receptor type C)
- RAB5B (RAB5B, member RAS oncogene family)
- RAG1 (recombination activating 1)
- SERPING1 (serpin family G member 1)
- SIX3 (SIX homeobox 3)
- SMARCA4 (SWI/SNF related BAF chromatin remodeling complex subunit ATPase 4)
- SMC5 (structural maintenance of chromosomes 5)
- STAB1 (stabilin 1)
- TAL1 (TAL bHLH transcription factor 1, erythroid differentiation factor)
- TCF3 (transcription factor 3)
- TMEM87A (transmembrane protein 87A)
- TMEM94 (transmembrane protein 94)
- TRBC2 (T cell receptor beta constant 2)
- TRBV21-1 (T cell receptor beta variable 21-1 (pseudogene))
- TRGC2 (T cell receptor gamma constant 2)
- TRGV3 (T cell receptor gamma variable 3)
- TYROBP (transmembrane immune signaling adaptor TYROBP)
